Gene list: L-phenylalanine metabolic process (GO:0006558)
Species: Caenorhabditis elegans
Database: WormEnrichr library GO Biological Process AutoRIF
Set type: genes linked to the term through PubMed papers that mention both

Genes (22):
aak-2, acc-1, acc-2, bec-1, daf-16, eat-2, egl-46, F46C5.9, flp-13, frpr-4, gcn-2, hif-1, inf-1, rde-1, rde-10, rde-11, rde-12, rrf-1, rsd-6, rsks-1, sir-2.1, skn-1
